insulin processing
Homo sapiens, Gene Ontology annotations

The formation of mature insulin by proteolysis of the precursor preproinsulin. The signal sequence is first cleaved from preproinsulin to form proinsulin; proinsulin is then cleaved to release the C peptide, leaving the A and B chains of mature insulin linked by disulfide bridges.

Identifier: GO:0030070
Parent terms: is a peptide hormone processing; is a insulin metabolic process
Aspect: biological process
Evidence codes: IDA direct assay; IEA electronic annotation; IMP mutant phenotype; TAS traceable author statement

Genes annotated directly (7):
- ERO1B (endoplasmic reticulum oxidoreductase 1 beta): involved in, TAS
- P4HB (prolyl 4-hydroxylase subunit beta): involved in, TAS; IEA
- PCSK1 (proprotein convertase subtilisin/kexin type 1): involved in, IDA (part of hormone biosynthetic process) PMID:32291281; IEA
- PCSK2 (proprotein convertase subtilisin/kexin type 2): involved in, IDA PMID:7626024; IEA
- SLC30A5 (solute carrier family 30 member 5): involved in, TAS
- SLC30A8 (solute carrier family 30 member 8): involved in, TAS; IEA
- YIPF5 (Yip1 domain family member 5): involved in, IMP (occurs in type B pancreatic cell) PMID:33164986
